replication fork processing
Homo sapiens, miEAA, miRPathDB GO Biological process mature

microRNAs (4):
hsa-miR-615-3p, hsa-miR-193b-3p, hsa-miR-215-5p, hsa-miR-192-5p
